Set: RKN
Species: Homo sapiens
Database: Harmonizome dataset Achilles Cell Line Gene Essentiality Profiles
Description: cell line derived from soft_tissue (Cancer Cell Line Encyclopedia)
Set type: cell line
Association: gene-cell line associations by sensitivity of cell line to gene knockdown
Measurement: relative cell proliferation

Increased fitness (217):
CEACAM3, ARNT, OVOL1, TMEM33, GPX5, SOS1, AGFG1, ULBP1, GARS1, HNRNPA1L2, ZNF599, ATP2C1, BAZ1A, MMP27, INPP4B, KCNJ2, CTSA, F9, MAP3K8, C19orf48P, HNRNPK, AFG3L2, SLC35E1, KPNA3, DEPP1,
DNAH5, ABCB7, FGF17, NEDD8, GIMAP4, UQCRQ, CES5A, ALAS1, PRSS30P, IL13, RGL4, BCHE, IMPG2, CCNC, MYCN, PPP1CB, RBM15, SF3B3, P2RX7, NQO2, SEC24C, EPS8, DEGS1, TFRC, DNM1P46,
TGFA, ADH1A, UBE2E3, NAT8B, EIF2B1, CRCP, LTBP4, UGT1A5, VAPA, MAPK14, SRP19, RNF39, UGT2B15, GYS1, HSPA9, DGKQ, TPMT, HUNK, CBLL1, SNRPB, UCP3, TECTA, WNT9B, PHLPP1, PEBP1,
USP54, IFNA16, TRIM17, OR2J2, ATP8B1, SLC36A2, CUL1, CYB561, NUDT7, EGFL7, KRT13, SUZ12, ATP5F1EP2, ZNF485, PPARD, MED28, RAB33A, GLIS1, CSE1L, CDK9, POLR2B, SYT15, ZNF250, RHBDD2, AKR7A3,
AKR7L, MAP3K7, PIK3R5, RTRAF, UCK1, LOC100506859, RAB21, RPAP1, OR2L13, EGR2, ATP5MF-PTCD1, C4BPB, NCOR1, AKR7A2, RASGEF1C, RPL5, HOXC10, OPN4, NOX4, MGAT3, TRIM6, TMEM14A, RNF212, PLIN3, SLC25A15,
TRAF3, F2, PHACTR1, RNPEP, MC3R, CPN1, GTF2A1, PAX9, PLXNA3, PSMA7, ALDH7A1, SLC6A7, OPA3, CHST10, ZNF248, DSG4, ACOT2, PCDH17, STK17A, AKR7A2P1, ZNF273, COMT, POLE2, SIRT3, PHF1,
KRT3, LTB4R, HSD17B1, WFDC11, PLXNA1, FCRL5, GAPDH, ABCC11, ZNF624, MXRA5, SMU1, ATP13A2, MED20, IRF1, CHD9, AP2S1, SOX4, ZNF227, QRSL1, RICTOR, TRMT1, CCNT2, TRIM33, PLOD2, AIPL1,
BACH1, IRF4, RNF141, DRD4, MFNG, H2BC14, STX4, ABCD2, RPL6, HCAR1, GNE, SPTLC1, RBX1, AURKB, RAB6B, ARF5, IL4R, B4GALT7, KDM3B, BRWD1, PPP1R15B, KDM5D, ZNF680, ZNF513, TRIM23,
PNLIPRP1, MICA, SLC34A1, ELP4, TMEM94, CCND3, MMP8, WFDC10B, CETP, TLE3, ETV1, CEPT1, RSAD1, DPM2, MADD, DCT, NSD2

Decreased fitness (237):
ADGRF5, PAPPA2, ASMTL, KIF1B, ELAC1, REG1B, H1-10, RPL23A, CLASRP, RPL32, SKAP1, TASP1, PRDM16, KIT, H3C8, SLC26A2, H2AC20, WNK3, MCM5, PSMD4, MAPKAPK5, ELAVL1, ZNF571, PHKG1, C1QA,
HSD11B2, PRKAA1, DNAJC12, THOP1, KARS1, DHX29, PCDHGB3, PRKAB2, RAX, TGFBR1, MTRR, PRPF19, DCLK3, RPSA2, TRRAP, SLC25A20, USPL1, IARS1, RPS13, AGPAT2, CLIP1, ALDH1A1, FLNB, MMP2, LILRA2,
GPX4, PIK3R2, LOC100508408, LOC647208, PTPRC, POLR2I, ISX, USP39, MEST, FYN, C14orf39, PAF1, DKK3, RPS4X, ADSS1, ZNF496, PPP1R3A, FAM120A, ZNF473, TUBA1A, NOCT, H2AC13, PTGS1, PHKG2, SGCB,
PSMD9, TBXT, RNASEH2A, CX3CL1, STK32C, ITGB4, PIK3CD, POU4F3, RPSAP9, GMPS, KRAS, BEGAIN, PLCD3, IRF2BP1, LOC390705, FPGS, CD7, CYP3A4, STK3, CTDNEP1, CBX4, TOP1, PMM1, ETNK1, CAND1,
CACNA2D3, GRIK3, CHST14, PAPOLA, RPS19, GPX1, GJA5, TMPRSS11B, RXRG, MOGAT1, FNTA, MST1R, MORC3, RPRD1A, RTF1, RPP25, ONECUT2, ZBTB17, SLC7A5, MSH2, TWIST2, CSGALNACT1, GPAT4, CLK2P1, EIF3H,
PARP12, COL8A1, DAG1, WDR54, ZNF628, PGRMC2, HSD17B12, PRKN, SLC25A23, DUSP22, EPHA5, ATG4B, ATPAF2, HTR2C, NACA, PITX3, PPP2R3B, H2AC11, NDOR1, E4F1, PRICKLE4, NKX2-2, PTGER1, CPSF2, JDP2,
ITGA4, MYF6, L3MBTL4, KLF13, SYT3, IL1B, PPA1, SLC27A5, LANCL2, P2RY6, TSC22D4, ARSL, LRSAM1, DDX49, SUPT5H, DLAT, NR1H2, LMNB1, CNGB3, SLC25A18, NLGN4X, RGN, OLIG3, NAPA, LHX5,
TEAD2, CPSF1, IGSF8, HLA-DRB5, POU2AF1, ZNF148, OR2T1, RAB43, GLP1R, TRPC7, AKAP9, POLR2H, MITF, TERF1, POLR1C, FTH1P3, NOD2, RHOV, FOXC1, TWIST1, BRD1, DSCAM, HMGB2, OXCT2, CLK2,
GPBAR1, SMARCA1, ABLIM3, SUPV3L1, PGM5, U2AF1, HECW2, GATA4, GSS, ERCC8, PIM1, PLPPR1, POLR2D, OAZ1, LBP, PSMB3, STAT5B, PRKD1, AK2, FZD9, GMDS, CCNG1, DTNB, RPS6KB1, ZNF117,
NDUFB9, USP40, ZNF454, ZNF781, PAQR4, RB1CC1, CELSR1, TRIM25, FXR2, AK1, ADCK5, SMAD9
